PTF1A (pancreas associated transcription factor 1a)
Homo sapiens, ChEA3 tissue library, brain

Content: genes co-expressed with the factor in samples of this tissue

Co-expressed genes (300):
ALB, COL6A4P2, RP11-22B23.2, RP11-551L14.7, TRIM49B, OR7E33P, RP11-384A12.1, TEKTL1, CCDC162P, RSL24D1P2, LSM6P2, RPL7P14, EIF4A1P3, AC126365.1, FAM8A3P, SEPTIN10P1, TMEM191A, KLHL2P1, CTA-292E10.7, RPS2P4, C9orf57, KIRREL2, RP3-354J5.3, SLC25A15P5, AC018865.11,
AC093162.3, RPL7AP38, MRE11P1, RP11-281P11.1, RP13-401N8.3, TWF1P1, FABP7P2, SLC25A6P5, ANGPTL6, PTCHD3P3, RP11-533F5.2, CDK15, SPDYE7P, DUX4L28, RP11-159H20.3, LOC102723475, CHCHD2P9, CTB-187L3.1, ADH5P2, XXBAC-BPG34I8.3, AC009014.3, PTGER4P2, CCR10, DHRS3, EIF4A1P9,
SLC29A4, RP11-22C8.1, NAA80, RP1-102E24.6, RPL35P9, TERF1P2, ZNF273, AC003006.7, RP11-155G14.1, MATN4, AC005017.2, IPMKP1, RPL23AP95, HMGB1P38, CDCA5, UBE2NL, SLC25A15P3, CRISP3, RPL36AP33, RP11-198M15.1, FAM181A, ZFP64, NOB1, RPL12P31, LSM4,
AL022578.1, TRMT2A, LBX1, MRPL40P1, GBX1, CH507-42P11.1, AC090498.1, CES1P1, RP11-142L4.2, TMED7-TICAM2, ZEB2P1, BOLA2P1, RFKP1, TERF1P4, MSI1, RPS24P6, GID8, AC073465.1, HAVCR1, BRI3, RP11-262D11.2, MED25, HSPD1P16, RP11-570P14.1, TAFA4,
REEP4, TMEM72, RP11-122L4.2, RP11-3L10.3, RP11-346C16.6, RP3-425P12.4, LL0XNC01-131B10.2, RPL10AP5, UBE2D3P2, RPL23AP68, RPS2P7, ZNF837, RNF175, MIDN, RPL36AP55, AP002381.2, E2F4, RASGRP3, RP11-640N20.1, RP11-137J7.3, NPPC, HMGN2P13, RPS4XP19, UBE2HP1, RPL23AP8,
MRPS34, RP11-819M15.1, RP11-84H6.1, FAM218A, RPSAP52, BOC, CEACAM5, RP11-259P15.1, RP11-364L4.1, RP11-214N15.5, CRTC3, FREM1, EIF5P1, SCML2P2, GCSH, RP11-301G23.1, RPL30P2, SOX3, DAZAP1, MTCO1P40, DZIP1L, WNK4, MAGOH, ROBO3, RELT,
AC018738.2, SUPT20HL1, TIMM21, QTGAL, RP11-211G3.2, BOLA2B, RPL31P28, AC020983.5, GIMAP2, GPS2P1, C20orf204, BEND3, TTC6, CEBPG, CTC-224D3.1, FKRP, HCFC1, PTGES3P1, CCT5P2, RPS28P7, MACROH2A2, EFNB1, ABC13-48559800H2.1, JMJD7, INAVA,
RPS12P23, PCDH18, DUSP9, CENPV, SLC12A7, SELENOWP1, CSNK1E, RP11-546B8.1, REPIN1, H1-10, RP11-419L20.2, BOLA2, NDUFAF8, POMZP3, UQCRFS1P1, FLT3LG, HOXA9, RP11-77K12.5, MID2, RP11-529K1.3, RP11-392O18.2, RP11-384B12.2, HSF5, CRB2, RPL35,
RP11-624L12.1, RPL36A, RP11-84A14.6, EIF4EP4, RP11-688D15.2, RP1-267D11.1, OFD1P17, RPL36AP10, RPL23AP25, LAMTOR3P2, RP11-253E3.1, EIF3KP3, TDGP1, RPL12P26, TULP2, RPS13, HOXA4, ZNRF2P1, EXOC3L2, PDXDC2P, H2AZP4, C6orf47, NKX1-1, PRXL2C, MRAP,
RPS17, MRPS24, PKIB, RPL13AP3, RP3-476K8.4, SDC1, QSOX2, NACA, OIP5, BOLA3, CTD-2207O23.12, RP11-603J24.7, RPL12P17, RPL6P12, RPL31, AC004980.8, RPL11, TMEM17, RBM3, COX6B1P4, SERBP1P5, KRT10, RP11-249L21.4, RPS15AP40, RPS6,
MARCKSL1, YPEL5P2, AC105339.1, RP11-543P15.1, PABPC1P10, UBAP2, RP11-110I1.5, YBX1, KLKB1, RCOR2, PRORY, FAM110D, RPL13, CYP26A1, CKS1B, RRM2P2, OR51C1, NAA38, RPL17P20, TRIM42, RP11-434D12.1, INO80E, DNLZ, MOV10L1, HERC2P11,
RPL23, NBPF17P, ATF1P1, MRPS5P4, RPS4XP22, LSM7, PAX9, CTD-2015B23.2, HIGD2A, POLR3DP1, DNAJC17, XPOTP1, RPL21P132, POLE4, MTND4P31, ANKRD19P, GALP, NDUFA5P11, RTL8B, RPL31P63, GLRX5, RPL6, IDH2, PBX3, RBFA
